Pathway: PDGF receptor signaling network
Species: Rattus norvegicus
Database: NCI-Nature Pathway Interaction Database, Enrichment Map gene sets
Note: members projected from human orthologs

Genes (5):
Pdgfc, Pdgfra, Pdgfb, Pdgfrb, Pdgfa
